Transcription factor: RELA (RELA proto-oncogene, NF-kB subunit)
Species: Homo sapiens
Database: ChEA3 tissue library, upper GI
Content: genes co-expressed with the factor in samples of this tissue

Co-expressed genes (300):
DLST, ADGRG1, HIRA, ACTN4, FLII, TPD52L2, EIF3B, MMP14, IRAK1, ILRUN, EIF4G2, TAGLN2, CAPN1, ATP2A2, MYH9, AEN, ZNFX1, POLR2A, POM121, CS, B4GALT5, P4HB, ARHGDIA, PITRM1, LGALS3BP,
PRAG1, RAVER1, IRX4, HTATIP2, EPHB4, CCDC71, ARF3, ITGB4, ZNF837, MAPKAPK2, LMNA, EIF4G1, CAP1, MTSS2, RP11-1166P10.1, WDR1, MFSD2A, CHMP4B, RP11-500M8.7, ATP1A1, PFKP, SMG5, LAMB3, HSPA9, FAM53A,
ANXA2, GARS1, KCNJ5-AS1, ANKRD52, SENP3, DBNDD2, MYO1E, AP2B1, DIAPH1, LPCAT1, TBL1Y, AGRN, KBTBD4, GPR39, COL17A1, ULBP3, ABTB2, APH1A, MYOF, KRT80, RPN2, KLRG2, FLNB, ARHGAP23, GANAB,
KLF16, ALDOA, RANGAP1, RAPGEF1, SACK1H, LRP10, SLC39A1, GPRC5D, YWHAG, F11R, CTSZ, GP1BA, PKM, SURF4, EIF4H, APP, UNC13D, KRT87P, MFN2, DPP7, KRT7, PDIA3, ZNF768, VAPB, AC006486.9,
FASTKD5, SEPTIN9, RAI1, BNC1, PTPRF, EIF4A1, SEC61A1, TBC1D2, PSKH1, ITGA3, CHRM4, VSTM5, TSSK6, PSMD2, RP11-274B21.4, ARPC1B, CLDN4, UBQLN1, MOGS, TMBIM6, TPM3, NUP188, DCTN1, CLDN1, TTLL12,
MARS1, EEF2, TSSK5P, SPINT1, PLS3, SLC7A8, PDLIM1, FERMT1, ZC3HAV1, VCP, SRC, ARHGEF18, MSN, IQGAP1, MAPRE1, LAMA5, G6PD, ACTG1P15, GALNT14, RP4-730K3.3, SLC1A3, INHA, OXCT2, GEMIN8P4, SERPINB5,
GJA3, BNIP3P11, SDC4, HOXC9, HPS6, WNT6, YTHDF1, USP5, NPLOC4, ZNF488, NRBP1, OAS3, FASN, ENTPD6, SCD, AARS1, VAV2, HSFX1, PTK2B, TVP23C-CDRT4, ELF4, SEC16A, SMG7, CCNE1, EGFR,
EIF3C, FPGS, CAPZB, DNAJC5, ESPL1, DHCR24, TIGD3, RP11-651P23.4, NACC1, NOP2, SLC35C1, ZMYND15, SLC20A2, ARHGEF34P, FURIN, NMT1, ACTR3, EEF1A1P16, RP11-577H5.5, BAIAP2, CORO1C, UPF1, ISY1-RAB43, ATP5F1B, TGFA,
NUDT4B, NUDT4P2, ACTR2, RUSF1, TP53TG5, ACTB, ETF1, SLC25A5P5, CHD8, VAX2, RPS6KA4, FGFBP1, NUP210, PFN1, HOXD9, KCTD5, PADI3, RP11-61N20.3, ALG1L6P, HOXC10, UCN2, PRPF19, GTF2IP4, IL22RA1, VDAC1,
MROH6, SLC52A2, NHSL3, PRPF8, MAT2A, KIFC3, SRXN1, ISG15, TDRD7, ANXA8, CELSR2, TEX261, EEF1A1P10, TNFRSF12A, DOK7, LSR, CDH3, SLC7A1, RPN1, EYA2, DDB1, ENTR1, TEKTIP1, KLK6, RP11-262H14.5,
SSTR5, IARS2, KRT8P13, ASPNAT, GAPDHP38, GNB1, FOXN1, SH2D2A, SQOR, XRCC6, TMBIM1, CDC25B, LIMK2, EIF3FP3, CNOT1, PSPHP1, HNRNPAB, PPAN-P2RY11, TMEM250, ZYX, STIP1, HSPE1-MOB4, ACTN1, PKDREJ, TPM4,
SLC49A4, EIF5A, ARTN, FBXW5, RHOD, MINK1, GAPDH, TKT, GPC1, PLAU, HOXD11, FAM199X, NFE2L1, HYOU1, AHCY, POTEF, DAG1, PRNP, ADAM15, PACSIN2, CLPTM1, PCDH1, PRPS1P2, CRYBB2, NONO
